prostate cancer
Drosophila melanogaster, Alliance of Genome Resources disease annotations

A male reproductive organ cancer that is located in the prostate.

Identifier: DOID:10283
Synonyms: cancer of prostate; cancer of the prostate; malignant tumor of prostate; malignant tumor of the prostate; prostate cancers; prostatic cancer
Parent terms: is a male reproductive organ cancer; is a Prostatic Neoplasms
Child terms with annotated genes: prostate carcinoma (80)
Evidence codes: IEA electronic annotation

Associated genes (241):
- Acph-1: implicated via orthology, IEA based on ACP3 (Hsa); IEA based on Acp3 (Mmu) | marker via orthology, IEA based on ACP3 (Hsa)
- Acsl: implicated via orthology, IEA based on ACSL3 (Hsa) | marker via orthology, IEA based on ACSL3 (Hsa)
- Adsl: marker via orthology, IEA based on ADSL (Hsa)
- Akt: implicated via orthology, IEA based on AKT2 (Hsa); IEA based on AKT1 (Hsa), AKT3 (Hsa)
- alpha-Cat: marker via orthology, IEA based on CTNNA1 (Hsa)
- alphaTry: marker via orthology, IEA based on KLK4 (Hsa)
- AnxB11: marker via orthology, IEA based on ANXA7 (Hsa)
- Apc: implicated via orthology, IEA based on Apc (Mmu); IEA based on APC (Hsa)
- Apc2: implicated via orthology, IEA based on Apc (Mmu); IEA based on APC (Hsa)
- arm: marker via orthology, IEA based on CTNNB1 (Hsa); IEA based on JUP (Hsa) | implicated via orthology, IEA based on Ctnnb1 (Mmu), JUP (Hsa)
- ARY: marker via orthology, IEA based on AKR1C3 (Hsa)
- Atf3: marker via orthology, IEA based on ATF3 (Hsa)
- bbg: implicated via orthology, IEA based on IL16 (Hsa)
- betaTry: marker via orthology, IEA based on KLK4 (Hsa)
- betaTub56D: implicated via orthology, IEA based on TUB2 (Sce)
- betaTub60D (beta-Tubulin at 60D): implicated via orthology, IEA based on TUB2 (Sce)
- betaTub85D: implicated via orthology, IEA based on TUB2 (Sce)
- betaTub97EF: implicated via orthology, IEA based on TUB2 (Sce)
- bnl: marker via orthology, IEA based on FGF7 (Hsa)
- brm: implicated via orthology, IEA based on SMARCA4 (Hsa) | marker via orthology, IEA based on SMARCA2 (Hsa), SMARCA4 (Hsa)
- btl: marker via orthology, IEA based on FGFR2 (Hsa); IEA based on FGFR1 (Hsa), FGFR2 (Hsa) | implicated via orthology, IEA based on FGFR2 (Hsa), Fgfr2 (Rno); IEA based on FGFR4 (Hsa)
- cact: marker via orthology, IEA based on NFKBIA (Hsa) | implicated via orthology, IEA based on NFKBIA (Hsa)
- CadN: implicated, CEA (P{NIG.7100R}unspecified) PMID:25117438
- Caf1-105: marker via orthology, IEA based on CHAF1B (Hsa)
- Cdk12: marker via orthology, IEA based on CDK13 (Hsa)
- Cdk2: implicated via orthology, IEA based on CDK2 (Hsa)
- Cdk4: implicated, CEA (P{UAS-Cdk4.M}unspecified|P{UAS-CycD.U}unspecified) PMID:37363926 | implicated via orthology, IEA based on CDK4 (Hsa)
- CenG1A: implicated via orthology, IEA based on AGAP2 (Hsa)
- CG10298: implicated via orthology, IEA based on PEBP1 (Hsa)
- CG10863: marker via orthology, IEA based on AKR1C3 (Hsa)
- CG12951: implicated via orthology, IEA based on KLK10 (Hsa) | marker via orthology, IEA based on KLK4 (Hsa)
- CG14780: marker via orthology, IEA based on KLK4 (Hsa)
- CG16749: marker via orthology, IEA based on KLK4 (Hsa) | implicated via orthology, IEA based on KLK10 (Hsa)
- CG16998: implicated via orthology, IEA based on KLK10 (Hsa) | marker via orthology, IEA based on KLK4 (Hsa)
- CG17139: implicated via orthology, IEA based on VDAC1 (Hsa)
- CG17140: implicated via orthology, IEA based on VDAC1 (Hsa)
- CG17191: marker via orthology, IEA based on PNLIPRP1 (Hsa)
- CG17239: marker via orthology, IEA based on KLK13 (Hsa)
- CG17571 (uncharacterized protein): marker via orthology, IEA based on KLK4 (Hsa)
- CG17919: implicated via orthology, IEA based on PEBP1 (Hsa)
- CG30025: marker via orthology, IEA based on KLK4 (Hsa)
- CG30031: marker via orthology, IEA based on KLK4 (Hsa)
- CG31704: marker via orthology, IEA based on SPINK1 (Hsa)
- CG31954: marker via orthology, IEA based on KLK6 (Hsa)
- CG32270: implicated via orthology, IEA based on KLK10 (Hsa)
- CG32271: implicated via orthology, IEA based on KLK10 (Hsa)
- CG32277: implicated via orthology, IEA based on KLK10 (Hsa)
- CG32808: marker via orthology, IEA based on KLK13 (Hsa)
- CG3795: implicated via orthology, IEA based on KLK10 (Hsa)
- CG5966: marker via orthology, IEA based on PNLIPRP1 (Hsa)
- CG6180: implicated via orthology, IEA based on PEBP1 (Hsa)
- CG6656: implicated via orthology, IEA based on ACP3 (Hsa); IEA based on Acp3 (Mmu) | marker via orthology, IEA based on ACP3 (Hsa)
- CG6847: marker via orthology, IEA based on PNLIPRP1 (Hsa)
- CG7054 (uncharacterized protein): implicated via orthology, IEA based on PEBP1 (Hsa)
- CG8299: marker via orthology, IEA based on KLK13 (Hsa), KLK6 (Hsa)
- CG9436: marker via orthology, IEA based on AKR1C3 (Hsa)
- CG9449: implicated via orthology, IEA based on Acp3 (Mmu); IEA based on ACP3 (Hsa) | marker via orthology, IEA based on ACP3 (Hsa)
- CG9451: marker via orthology, IEA based on ACP3 (Hsa) | implicated via orthology, IEA based on ACP3 (Hsa); IEA based on Acp3 (Mmu)
- CG9452: implicated via orthology, IEA based on ACP3 (Hsa); IEA based on Acp3 (Mmu) | marker via orthology, IEA based on ACP3 (Hsa)
- Chd1: implicated via orthology, IEA based on CHD1 (Hsa), CHD1 (Sce)
- CycA: implicated via orthology, IEA based on CCNA1 (Hsa)
- CycB: implicated via orthology, IEA based on CCNB1 (Hsa)
- CycD: implicated, CEA (P{UAS-Cdk4.M}unspecified|P{UAS-CycD.U}unspecified) PMID:37363926 | implicated via orthology, IEA based on CCND2 (Hsa); IEA based on CCND2 (Hsa), Ccnd1 (Rno) | marker via orthology, IEA based on CCND3 (Hsa)
- CycE: implicated, CEA (P{UAS-CycE.R}unspecified) PMID:37363926
- Cyp312a1: implicated via orthology, IEA based on ERG11 (Sce)
- Cyp317a1: implicated via orthology, IEA based on ERG11 (Sce)
- Cyp6a13: implicated via orthology, IEA based on CYP3A4 (Hsa), ERG11 (Sce)
- Cyp6a14: implicated via orthology, IEA based on CYP3A4 (Hsa), ERG11 (Sce)
- Cyp6a16: implicated via orthology, IEA based on CYP3A4 (Hsa), ERG11 (Sce)
- Cyp6a17: implicated via orthology, IEA based on CYP3A4 (Hsa), ERG11 (Sce)
- Cyp6a18: implicated via orthology, IEA based on CYP3A4 (Hsa), ERG11 (Sce)
- Cyp6a19: implicated via orthology, IEA based on CYP3A4 (Hsa), ERG11 (Sce)
- Cyp6a20: implicated via orthology, IEA based on CYP3A4 (Hsa), ERG11 (Sce)
- Cyp6a21: implicated via orthology, IEA based on ERG11 (Sce)
- Cyp6a22: implicated via orthology, IEA based on ERG11 (Sce)
- Cyp6a23: implicated via orthology, IEA based on CYP3A4 (Hsa), ERG11 (Sce)
- Cyp6a8: implicated via orthology, IEA based on CYP3A4 (Hsa), ERG11 (Sce)
- Cyp6a9: implicated via orthology, IEA based on CYP3A4 (Hsa), ERG11 (Sce)
- Cyp6d2: implicated via orthology, IEA based on CYP3A4 (Hsa), ERG11 (Sce)
- Cyp6d4: implicated via orthology, IEA based on CYP3A4 (Hsa), ERG11 (Sce)
- Cyp6d5 (Cytochrome P450 6d5): implicated via orthology, IEA based on CYP3A4 (Hsa), ERG11 (Sce)
- Cyp6g1: implicated via orthology, IEA based on CYP3A4 (Hsa), ERG11 (Sce)
- Cyp6g2: implicated via orthology, IEA based on CYP3A4 (Hsa), ERG11 (Sce)
- Cyp6u1: implicated via orthology, IEA based on ERG11 (Sce)
- Cyp6v1: implicated via orthology, IEA based on CYP3A4 (Hsa), ERG11 (Sce)
- Cyp6w1: implicated via orthology, IEA based on CYP3A4 (Hsa), ERG11 (Sce)
- Cyp9b1: implicated via orthology, IEA based on CYP3A4 (Hsa), ERG11 (Sce)
- Cyp9b2: implicated via orthology, IEA based on CYP3A4 (Hsa), ERG11 (Sce)
- Cyp9c1: implicated via orthology, IEA based on CYP3A4 (Hsa)
- Cyp9f2: implicated via orthology, IEA based on CYP3A4 (Hsa), ERG11 (Sce)
- Cyp9f3 (Cytochrome P450 9f3): implicated via orthology, IEA based on CYP3A4 (Hsa)
- Cyp9h1: implicated via orthology, IEA based on CYP3A4 (Hsa)
- da: marker via orthology, IEA based on TCF3 (Hsa)
- Daxx: marker via orthology, IEA based on DAXX (Hsa)
- Dcp-1: marker via orthology, IEA based on CASP3 (Hsa)
- Decay (Death executioner caspase related to Apopain/Yama): marker via orthology, IEA based on CASP3 (Hsa)
- deltaTry: marker via orthology, IEA based on KLK4 (Hsa)
- Det: implicated via orthology, IEA based on BIRC5 (Hsa) | marker via orthology, IEA based on BIRC5 (Hsa)
- Diap1 (Death-associated inhibitor of apoptosis 1): marker via orthology, IEA based on XIAP (Hsa) | implicated via orthology, IEA based on XIAP (Hsa)
- Diap2: implicated via orthology, IEA based on XIAP (Hsa) | marker via orthology, IEA based on XIAP (Hsa)
- DNAlig4: implicated via orthology, IEA based on LIG4 (Hsa)
- Dp: implicated, CEA (P{UAS-E2f1.N}unspecified|P{UAS-Dp.D}unspecified) PMID:37363926
- Dp1 (Dodeca-satellite-binding protein 1): implicated, CEA (P{NIG.5170R}unspecified) PMID:25117438
- dpp: marker via orthology, IEA based on BMP2 (Hsa) | implicated via orthology, IEA based on BMP2 (Hsa)
- Drice: marker via orthology, IEA based on CASP3 (Hsa)
- drk: implicated via orthology, IEA based on GRB2 (Hsa)
- E(z) (Enhancer of zeste): marker via orthology, IEA based on EZH2 (Hsa)
- E2f1: implicated, CEA (P{UAS-E2f1.N}unspecified|P{UAS-Dp.D}unspecified) PMID:37363926; CEA (P{TRiP.JF02718}unspecified) PMID:37363926 | marker via orthology, IEA based on E2F3 (Hsa)
- E2f2: marker via orthology, IEA based on E2F5 (Hsa)
- Eaf: marker via orthology, IEA based on EAF2 (Hsa)
- eEF2: marker via orthology, IEA based on EEF2 (Hsa)
- eg: implicated via orthology, IEA based on ESR1 (Hsa) | marker via orthology, IEA based on ESR1 (Hsa)
- Egfr: marker via orthology, IEA based on ERBB4 (Hsa); IEA based on ERBB3 (Hsa) | implicated via orthology, IEA based on EGFR (Hsa), ERBB2 (Hsa)
- egg: marker via orthology, IEA based on SETDB1 (Hsa)
- Ehbp1: implicated via orthology, IEA based on EHBP1 (Hsa)
- eIF3h: marker via orthology, IEA based on EIF3H (Hsa) | implicated via orthology, IEA based on EIF3H (Hsa)
- Eno: implicated via orthology, IEA based on ENO2 (Hsa)
- Eph: implicated via orthology, IEA based on EPHB1 (Hsa), EPHB2 (Hsa)
- epsilonTry: marker via orthology, IEA based on KLK4 (Hsa)
- Ets65A: implicated via orthology, IEA based on ERG (Hsa)
- fabp: marker via orthology, IEA based on FABP5 (Hsa)
- Fak: marker via orthology, IEA based on PTK2 (Hsa); IEA based on PTK2B (Hsa)
- Fas3: implicated via orthology, IEA based on CADM1 (Hsa)
- foxo: marker via orthology, IEA based on FOXO3 (Hsa); IEA based on FOXO1 (Hsa)
- fw: implicated via orthology, IEA based on CD55 (Hsa)
- gammaTry (gammaTrypsin): marker via orthology, IEA based on KLK4 (Hsa)
- gbb: implicated via orthology, IEA based on BMP7 (Hsa) | marker via orthology, IEA based on BMP6 (Hsa), BMP7 (Hsa)
- GstT1: implicated via orthology, IEA based on GSTT1 (Hsa)
- GstT2: implicated via orthology, IEA based on GSTT1 (Hsa)
- GstT3: implicated via orthology, IEA based on GSTT1 (Hsa)
- GstT4: implicated via orthology, IEA based on GSTT1 (Hsa)
- Hasp: implicated via orthology, IEA based on CD55 (Hsa)
- hiw: marker via orthology, IEA based on MYCBP2 (Hsa)
- HnRNP-K: marker via orthology, IEA based on HNRNPK (Hsa)
- hop: implicated via orthology, IEA based on JAK1 (Hsa)
- HP1b: marker via orthology, IEA based on CBX1 (Hsa), CBX3 (Hsa), CBX5 (Hsa)
- Hr96: implicated via orthology, IEA based on VDR (Hsa)
- htl: marker via orthology, IEA based on FGFR1 (Hsa), FGFR2 (Hsa); IEA based on FGFR2 (Hsa) | implicated via orthology, IEA based on FGFR2 (Hsa), Fgfr2 (Rno); IEA based on FGFR4 (Hsa)
- HtrA2: marker via orthology, IEA based on HTRA2 (Hsa)
- IKKbeta: implicated via orthology, IEA based on CHUK (Hsa), IKBKB (Hsa)
- Ilk: marker via orthology, IEA based on ILK (Hsa)
- InR (Insulin-like receptor): marker via orthology, IEA based on IGF1R (Hsa)
- jar (jaguar): marker via orthology, IEA based on MYO6 (Hsa)
- Kdm3: marker via orthology, IEA based on KDM3A (Hsa)
- Kdm4A: marker via orthology, IEA based on KDM4A (Hsa), KDM4B (Hsa); IEA based on KDM4C (Hsa)
- Kdm4B: marker via orthology, IEA based on KDM4A (Hsa), KDM4B (Hsa); IEA based on KDM4C (Hsa)
- Kdm5: marker via orthology, IEA based on KDM5A (Hsa); IEA based on KDM5B (Hsa)
- Khc: implicated via orthology, IEA based on KIF5A (Hsa)
- lok: implicated via orthology, IEA based on CHEK2 (Hsa)
- Lpt: marker via orthology, IEA based on KMT2C (Hsa)
- luna (luna): implicated via orthology, IEA based on KLF6 (Hsa)
- Mad: marker via orthology, IEA based on SMAD9 (Hsa)
- Mad1: implicated via orthology, IEA based on MAD1L1 (Hsa)
- Mmp1: marker via orthology, IEA based on MMP15 (Hsa)
- Mmp2: marker via orthology, IEA based on MMP15 (Hsa)
- MrgBP: implicated, CEA (P{NIG.13746R}unspecified) PMID:25117438
- mt:ATPase6: implicated via orthology, IEA based on ATP6 (Sce)
- mTor: implicated via orthology, IEA based on MTOR (Hsa)
- mts: marker via orthology, IEA based on PPP2CA (Hsa)
- Muc11A: marker via orthology, IEA based on MUC1 (Hsa)
- Muc12Ea: marker via orthology, IEA based on MUC1 (Hsa)
- Myc: implicated via orthology, IEA based on MYC (Hsa) | marker via orthology, IEA based on MYC (Hsa)
- nbs: implicated via orthology, IEA based on NBN (Hsa)
- nej: marker via orthology, IEA based on EP300 (Hsa)
- NKAIN: marker via orthology, IEA based on NKAIN2 (Hsa)
- Nos: implicated via orthology, IEA based on NOS3 (Hsa)
- Oatp33Ea (Organic anion transporting polypeptide 33Ea): marker via orthology, IEA based on SLCO1B3 (Hsa)
- Oatp58Da: marker via orthology, IEA based on SLCO1B3 (Hsa)
- Oatp58Db: marker via orthology, IEA based on SLCO1B3 (Hsa)
- Oatp58Dc: marker via orthology, IEA based on SLCO1B3 (Hsa)
- Ogg1: implicated via orthology, IEA based on OGG1 (Hsa)
- Ostgamma: implicated, CEA (P{NIG.7830R}unspecified) PMID:25117438
- p53: marker via orthology, IEA based on TP73 (Hsa) | implicated via orthology, IEA based on TP53 (Hsa)
- pan: implicated via orthology, IEA based on TCF7L2 (Hsa) | marker via orthology, IEA based on TCF7 (Hsa); IEA based on LEF1 (Hsa)
- Pdk1: implicated via orthology, IEA based on PDPK1 (Hsa)
- Pebp1: implicated via orthology, IEA based on PEBP1 (Hsa)
- PH4alphaNE2 (prolyl-4-hydroxylase-alpha NE2): implicated, CEA (P{NIG.9720R}unspecified) PMID:25117438
- Phlpp: marker via orthology, IEA based on PHLPP1 (Hsa)
- Pi3K21B: marker via orthology, IEA based on PIK3R2 (Hsa); IEA based on PIK3R1 (Hsa)
- Pi3K92E: implicated via orthology, IEA based on PIK3CB (Hsa) | marker via orthology, IEA based on PIK3CB (Hsa)
- Pms2: marker via orthology, IEA based on PMS2 (Hsa)
- PolE1 (DNA polymerase epsilon subunit 1): implicated via orthology, IEA based on POL2 (Sce)
- porin: implicated via orthology, IEA based on VDAC1 (Hsa)
- Porin2: implicated via orthology, IEA based on VDAC1 (Hsa)
- prd: implicated, CEA (P{NIG.6716R}unspecified) PMID:25117438
- Prp8: implicated via orthology, IEA based on PRP8 (Sce)
- Pten: implicated via orthology, IEA based on PTEN (Hsa); IEA based on PTEN (Hsa), Pten (Mmu)
- Pvr (PDGF- and VEGF-receptor related): implicated via orthology, IEA based on FLT3 (Hsa), Pdgfrb (Rno)
- Raf: marker via orthology, IEA based on RAF1 (Hsa)
- Ras85D: implicated, CEA (P{UAS-Ras85D.V12}unspecified) PMID:32385236 | implicated via orthology, IEA based on Kras (Mmu), let-60 (Cel) | marker via orthology, IEA based on NRAS (Hsa)
- raskol: implicated via orthology, IEA based on DAB2IP (Hsa)
- Rbf: implicated, CEA (P{UAS-Rbf.280}unspecified) PMID:37363926
- Rbf2: implicated via orthology, IEA based on RB1 (Hsa)
- Rel: implicated via orthology, IEA based on NFKB1 (Hsa)
- RNaseZ: implicated via orthology, IEA based on ELAC2 (Hsa), elac-2 (Cel)
- Rtel1: implicated via orthology, IEA based on RTEL1 (Hsa)
- SamDC: marker via orthology, IEA based on AMD1 (Hsa)
- scw: marker via orthology, IEA based on BMP7 (Hsa) | implicated via orthology, IEA based on BMP7 (Hsa)
- sel: implicated, CEA (P{NIG.12918R}unspecified) PMID:25117438
- Semp1: implicated, CEA (P{NIG.11864R}unspecified) PMID:25117438
- Ser12: marker via orthology, IEA based on KLK13 (Hsa)
- Set: implicated via orthology, IEA based on TSPY1 (Hsa)
- shf: marker via orthology, IEA based on WIF1 (Hsa)
- shg (shotgun): implicated, CEA (P{NIG.3722R}unspecified) PMID:25117438
- sima: implicated via orthology, IEA based on HIF1A (Hsa)
- Sirt1: marker via orthology, IEA based on SIRT1 (Hsa) | implicated via orthology, IEA based on SIR2 (Sce)
- Skp2: marker via orthology, IEA based on SKP2 (Hsa)
- SmE: marker via orthology, IEA based on SNRPE (Hsa)
- Smox: marker via orthology, IEA based on SMAD3 (Hsa)
- Sos: marker via orthology, IEA based on SOS1 (Hsa)
- spel1: marker via orthology, IEA based on MSH2 (Hsa)
- spo: implicated via orthology, IEA based on CYP17A1 (Hsa), CYP1A1 (Hsa)
- spok: implicated via orthology, IEA based on CYP1A1 (Hsa)
- Src42A: implicated via orthology, IEA based on SRC (Hsa)
- SREBP (Sterol regulatory element binding protein): implicated via orthology, IEA based on SREBF2 (Hsa) | marker via orthology, IEA based on SREBF2 (Hsa)
- St1: implicated via orthology, IEA based on SULT2A1 (Hsa); IEA based on SULT1A1 (Hsa), SULT2A1 (Hsa)
- St2: implicated via orthology, IEA based on SULT2A1 (Hsa)
- St3: implicated via orthology, IEA based on SULT1A1 (Hsa)
- Stat92E: marker via orthology, IEA based on STAT5A (Hsa), STAT6 (Hsa)
- stg: implicated via orthology, IEA based on CDC25A (Hsa), CDC25C (Hsa) | marker via orthology, IEA based on CDC25B (Hsa)
- Su(var)205: marker via orthology, IEA based on CBX1 (Hsa)
- tai: marker via orthology, IEA based on NCOA2 (Hsa), NCOA3 (Hsa); IEA based on NCOA1 (Hsa)
- Tak1: implicated via orthology, IEA based on MAP3K7 (Hsa)
- Takl1: implicated via orthology, IEA based on MAP3K7 (Hsa)
- Tehao (tehao): implicated via orthology, IEA based on TLR2 (Hsa)
- TH1: marker via orthology, IEA based on NELFCD (Hsa)
- Timp: marker via orthology, IEA based on TIMP2 (Hsa), TIMP3 (Hsa); IEA based on TIMP2 (Hsa)
- Tl: implicated via orthology, IEA based on TLR2 (Hsa)
- Toll-9: implicated via orthology, IEA based on TLR2 (Hsa)
- Top2: marker via orthology, IEA based on TOP2A (Hsa)
- trr: marker via orthology, IEA based on KMT2D (Hsa)
- trx: marker via orthology, IEA based on KMT2A (Hsa), KMT2B (Hsa)
- Try29F: marker via orthology, IEA based on KLK6 (Hsa)
- TSG101: implicated via orthology, IEA based on TSG101 (Hsa)
- Tsp66E: marker via orthology, IEA based on CD82 (Hsa)
- twe: implicated via orthology, IEA based on CDC25A (Hsa) | marker via orthology, IEA based on CDC25B (Hsa)
- upSET: marker via orthology, IEA based on SETD5 (Hsa)
- Utx: marker via orthology, IEA based on KDM6A (Hsa)
- Xpd: implicated via orthology, IEA based on ERCC2 (Hsa)
- XRCC1: implicated via orthology, IEA based on XRCC1 (Hsa)
- zfh2: implicated via orthology, IEA based on ZFHX3 (Hsa)

Further genes annotated to more specific terms (51):
- Phb1 (Prohibitin 1)
- dap (dacapo)
- Amph (Amphiphysin)
- Idgf2 (Imaginal disc growth factor 2)
- Crk (Crk oncogene)
- CG41520 (uncharacterized protein)
- Med (Medea)
- Sb (Stubble)
- Idgf4 (Imaginal disc growth factor 4)
- dl (dorsal)
- AdipoR (Adiponectin receptor)
- Np (Notopleural)
- Cht10 (Chitinase 10)
- ZnT41F (Zinc transporter 41F)
- inaC (inactivation no afterpotential C)
- fz4 (frizzled 4)
- HDAC1 (Histone deacetylase 1)
- LRP1 (LDL receptor protein 1)
- lic (licorne)
- hep (hemipterous)
- Art4 (Arginine methyltransferase 4)
- Cht9 (Chitinase 9)
- aurA (aurora A)
- polo (polo)
- Idgf3 (Imaginal disc growth factor 3)
- Rrp1 (Recombination repair protein 1)
- Dif (Dorsal-related immunity factor)
- Pal2 (Peptidyl-alpha-hydroxyglycine-alpha-amidating lyase 2)
- crc (cryptocephal)
- Tsp96F (Tetraspanin 96F)
- Idgf5 (Imaginal disc growth factor 5)
- HDAC3 (Histone deacetylase 3)
- Hmbs (Hydroxymethylbilane synthase)
- Mkk4 (MAP kinase kinase 4)
- Pkcdelta (Protein kinase C delta)
- Cyp4ad1 (Cytochrome P450 4ad1)
- rl (rolled)
- awd (abnormal wing discs)
- Amacr (Alpha-methylacyl-CoA racemase)
- Pal1 (Peptidyl-alpha-hydroxyglycine-alpha-amidating lyase 1)
- SerRS (Seryl-tRNA synthetase)
- Idgf6 (Imaginal disc growth factor 6)
- Jra (Jun-related antigen)
- Pkc53E (Protein C kinase 53E)
- tefu (telomere fusion)
- BI-1 (Bax Inhibitor-1)
- Dsor1 (Downstream of raf1)
- Idgf1 (Imaginal disc growth factor 1)
- Pvf1 (PDGF- and VEGF-related factor 1)
- usp (ultraspiracle)
- Cht7 (Chitinase 7)
